microRNA set: UGACUGA
Species: Homo sapiens
Database: miEAA, miRBase Seed family mature

microRNAs (2):
hsa-miR-3136-5p, hsa-miR-4439
